absent Cajal-Retzius cell
Mus musculus, Mouse Genome Informatics, Mammalian Phenotype annotations of single-gene genotypes

the absence of a distinct population of large, bipolar cells, distributed in a continuous band along the marginal zone of the cortex extending to the molecular layer of the dentate gyrus

Identifier: MP:0000344
Synonyms: absence of Cajal-Retzius cell
Parent terms: is a decreased Cajal-Retzius cell number

Genes whose perturbation gives this phenotype (2):
- Prx (periaxin): Prx<tm2.1Brp>/Prx<tm2.1Brp> PMID:23022068
- Trp73 (transformation related protein 73): Trp73<tm1Fmc>/Trp73<tm1Fmc> PMID:10716451
